# clathrin vesicle coat

Organism: Arabidopsis thaliana
Source: Gene Ontology annotations
Aspect: cellular component
Evidence codes: IBA biological aspect of ancestor

A clathrin coat found on a vesicle.

Genes annotated directly: part of, IBA (10):
- ABCI18 (non-intrinsic ABC protein 4)
- AT1G08670 (ENTH/VHS family protein)
- AT2G20760 (Clathrin light chain protein)
- AT2G43160 (ENTH/VHS family protein)
- AT3G23350 (ENTH/VHS family protein)
- AT3G46540 (ENTH/VHS family protein)
- AT3G51890 (Clathrin light chain protein)
- AT3G59290 (ENTH/VHS family protein)
- AT5G11710 (ENTH/VHS family protein)
- CLC2 (Clathrin light chain protein)

Further genes annotated to more specific terms (14):
- alpha-ADR (alpha-adaptin)
- AP19 (associated protein 19)
- AT1G10730 (Clathrin adaptor complexes medium subunit family protein)
- AT1G47830 (SNARE-like superfamily protein)
- AT1G60070 (Adaptor protein complex AP-1, gamma subunit)
- AT3G08530 (Clathrin, heavy chain)
- AT3G11130 (Clathrin, heavy chain)
- AT4G11380 (Adaptin family protein)
- AT4G23460 (Adaptin family protein)
- AT4G35410 (Clathrin adaptor complex small chain family protein)
- AT5G22780 (Adaptor protein complex AP-2, alpha subunit)
- AT5G46630 (Clathrin adaptor complexes medium subunit family protein)
- GAMMA-ADAPTIN 1 (gamma-adaptin 1)
- HAP13 (Clathrin adaptor complexes medium subunit family protein)

Identifier: GO:0030125
Parent terms: is a clathrin coat; is a vesicle coat; part of clathrin-coated vesicle membrane
Child terms with annotated genes: clathrin coat of endocytic vesicle (4); clathrin coat of trans-Golgi network vesicle (13)
